# SUV420H1

Organism: Homo sapiens
Source: miEAA, NPInter mature

microRNAs (143):
hsa-miR-106a-3p hsa-miR-106b-3p hsa-miR-1178-3p hsa-miR-1183 hsa-miR-1206 hsa-miR-1208 hsa-miR-1244 hsa-miR-1260a hsa-miR-1260b hsa-miR-1276 hsa-miR-129-2-3p hsa-miR-1305 hsa-miR-142-3p hsa-miR-147a hsa-miR-150-3p hsa-miR-15a-3p hsa-miR-15b-3p hsa-miR-16-1-3p hsa-miR-16-2-3p hsa-miR-17-3p hsa-miR-186-3p hsa-miR-188-3p hsa-miR-194-5p hsa-miR-199a-3p hsa-miR-199b-3p
hsa-miR-2052 hsa-miR-2053 hsa-miR-2054 hsa-miR-20a-3p hsa-miR-20b-3p hsa-miR-21-3p hsa-miR-2114-3p hsa-miR-2116-3p hsa-miR-218-1-3p hsa-miR-25-3p hsa-miR-27a-3p hsa-miR-27b-3p hsa-miR-29a-3p hsa-miR-29b-2-5p hsa-miR-29c-3p hsa-miR-302a-3p hsa-miR-302b-3p hsa-miR-302c-3p hsa-miR-302d-3p hsa-miR-302e hsa-miR-3065-3p hsa-miR-3118 hsa-miR-3120-3p hsa-miR-3129-5p hsa-miR-3133
hsa-miR-3137 hsa-miR-3148 hsa-miR-3154 hsa-miR-3158-3p hsa-miR-3163 hsa-miR-3183 hsa-miR-3185 hsa-miR-32-3p hsa-miR-323a-3p hsa-miR-323b-3p hsa-miR-335-3p hsa-miR-33a-3p hsa-miR-345-5p hsa-miR-363-3p hsa-miR-367-3p hsa-miR-371a-3p hsa-miR-372-3p hsa-miR-373-3p hsa-miR-374a-3p hsa-miR-374b-3p hsa-miR-409-3p hsa-miR-424-3p hsa-miR-4255 hsa-miR-4280 hsa-miR-4282
hsa-miR-4311 hsa-miR-449b-3p hsa-miR-450b-3p hsa-miR-452-3p hsa-miR-483-3p hsa-miR-497-3p hsa-miR-499a-3p hsa-miR-507 hsa-miR-513a-3p hsa-miR-513c-5p hsa-miR-514b-3p hsa-miR-519d-3p hsa-miR-520a-3p hsa-miR-520b-3p hsa-miR-520c-3p hsa-miR-520d-3p hsa-miR-520e-3p hsa-miR-520f-3p hsa-miR-520g-3p hsa-miR-520h hsa-miR-526b-3p hsa-miR-545-3p hsa-miR-548a-3p hsa-miR-548a-5p hsa-miR-548b-3p
hsa-miR-548c-3p hsa-miR-548d-3p hsa-miR-548e-3p hsa-miR-548f-3p hsa-miR-548g-3p hsa-miR-548h-5p hsa-miR-548i hsa-miR-548j-5p hsa-miR-548k hsa-miR-548l hsa-miR-548n hsa-miR-548p hsa-miR-548t-5p hsa-miR-548w hsa-miR-548x-3p hsa-miR-557 hsa-miR-559 hsa-miR-562 hsa-miR-569 hsa-miR-577 hsa-miR-579-3p hsa-miR-582-3p hsa-miR-583 hsa-miR-586 hsa-miR-589-3p
hsa-miR-593-3p hsa-miR-600 hsa-miR-603 hsa-miR-616-3p hsa-miR-628-3p hsa-miR-636 hsa-miR-653-5p hsa-miR-664a-3p hsa-miR-7-1-3p hsa-miR-7-2-3p hsa-miR-744-3p hsa-miR-767-3p hsa-miR-888-3p hsa-miR-892a hsa-miR-92a-1-5p hsa-miR-92b-3p hsa-miR-93-3p hsa-miR-96-3p
